Organism: Homo sapiens
Source: Enrichr library PFOCR Pathways 2023
Set type: genes read from a pathway figure of a published paper
Resource: https://pfocr.wikipathways.org/

Genes (9):
ABCG8, FGF19, ABCG5, PC, PCX, CYP7A1, NPC1L1, FGFR4, FGF15

Gene set: PMC4422175 F5
Study: PMC4422175
